microRNA set: CALCRL
Species: Homo sapiens
Database: miEAA, NPInter mature

microRNAs (39):
hsa-miR-548c-3p, hsa-miR-548d-3p, hsa-miR-199a-3p, hsa-miR-548n, hsa-miR-1226-3p, hsa-miR-548h-5p, hsa-miR-4267, hsa-miR-548i, hsa-miR-548w, hsa-miR-624-3p, hsa-miR-488-3p, hsa-miR-770-5p, hsa-miR-2115-3p, hsa-miR-496, hsa-miR-548j-5p, hsa-miR-361-3p, hsa-miR-199b-3p, hsa-miR-513a-3p, hsa-miR-545-3p, hsa-miR-142-3p, hsa-miR-548b-3p, hsa-miR-144-3p, hsa-miR-509-3p, hsa-miR-302c-3p, hsa-miR-27a-3p,
hsa-miR-27b-3p, hsa-miR-34a-3p, hsa-miR-548a-5p, hsa-miR-1244, hsa-miR-562, hsa-miR-1179, hsa-miR-3129-5p, hsa-miR-3180-3p, hsa-miR-519e-3p, hsa-miR-137-3p, hsa-miR-559, hsa-miR-4282, hsa-miR-515-3p, hsa-miR-218-1-3p
